Organism: Homo sapiens
Source: Harmonizome dataset CCLE Cell Line Gene Expression Profiles
Set type: cell line
Association: gene-cell line associations by differential expression of gene across cell lines
Measurement: gene expression by microarray

High expression (139):
FLG, CCL20, RFPL2, OPN4, FAM216B, LINC00301, LRRN1, CXCL1, CCL28, ITGB8, C3, NRAD1, REC8, CCL2, HAPLN1, WFDC2, PORCN, SURF1, AREL1, IGLV3-25, CFB, FOLR3, CLDN10, SLC4A11, PRDM9,
FGF18, PIP, TLR8-AS1, CCIN, SLC2A6, GH2, LOC100505718, PCDH15, ZC3H12A, PRCD, CCNA1, LRRN4, SPAG17, ZNF32-AS3, RARS1, OR10A5, ANOS1, WWC1, IFNK, LGALS14, PCDHB11, RBMS2, ADAMTS5, LINC00347, PARP12,
IGHV4-31, LHCGR, AFDN, RASGRF1, SPMIP4, TNFAIP2, GP6, SPON1, CLTA, GCM2, DEGS1, LINC01565, SAMD15, SLC38A9, LINC02915, SYNPO2L, WNT10A, GSC2, KRT36, RALA, OTOS, IL4, HDAC9, OR5J2, LCN2,
RAB9BP1, GRK1, PRNT, NEGR1, TNFAIP1, SLC28A2, CCNE1, ARG1, ODAPH, CXCL8, LSMEM2, HSPG2, NEDD8, SPOCK2, KDM6A, LMOD2, CYGB, DELEC1, PRR32, SLC22A2, LOC146513, LOC100130548, VNN3P, CNGB1, WNT7A,
EIF3I, PRDM14, IDO1, LIN28A, LCE2B, LOC642852, TPSD1, LINC01558, TMEM50A, MEOX1, CSF3, FUT8, LRRC74A, PCDH11Y, L1CAM, IFNA2, GBP1P1, LYPD6, TNIP1, PIGR, C3orf36, CCER1, MACC1, SOX17, LOC286149,
MPL, CFAP97D1, TMEM167A, LOC441179, TSPAN2, DKFZP434J0226, MYRF, DNAJB6, TNF, ENC1, ITGAV, LYPLA2, HARS2, CDH6

Low expression (174):
PPM1M, DYNLT5, NXPH3, PATE1, SLC30A3, LOC339975, HIGD1B, TNK2, DNASE2B, FAM90A1, ZSCAN10, LOC171391, MYOM2, COMP, COG4, TMEM128, DNAH11, EGR2, PTH2R, ASIC2, POLG, ICOS, TPPP2, SMCO4, TSPAN11,
SPRR3, OIT3, BOLL, ATP2A1, NEUROD2, AKAP3, ANO3, IGF2BP2-AS1, TTBK1, LOC100505797, TREM1, OR5P3, XPA, ROM1, HMGCS2, AFAP1-AS1, ADH7, FBXL15, MAFG-AS1, TNNI2, HTR1A, SEC24B-AS1, LYPLAL1, TNFRSF4, DPY19L2P3,
RASL11A, LOC100505776, OPALIN, ASPRV1, WFDC10B, LRIT1, PRR14, DTWD1, CLPX, LOC100507140, UTS2B, SPSB4, C2CD4C, SSTR2, COXFA4L2, MEGF11, LOC100507217, ANKRD54, PAGR1, CD48, GSX1, LILRB1, MPV17L, SLC9A5, EEIG2,
ALLC, JRK, FRMD8, PHF21A, BLTP3B, C15orf61, DHRS12, YJU2B, UCP3, CYP27A1, CES2, SLC7A6OS, HCFC1R1, PHGR1, CCL7, MYO9A, XPC, LOC51145, FOXD2, IRAG1-AS1, AARS1, TMOD4, PARP16, LINC01599, LVRN,
PLPPR1, FTCD, TPPP3, BMP10, KCNJ13, CHPT1, COX18, CRYM, SLC22A8, CYP7B1, USP49, GALK2, OR3A3, ABCA2, GLRA1, DOK5, SLC26A8, HORMAD2, ZNF479, IL11RA, NHLRC2, PRSS53, GLUD2, XIRP1, CHRM5,
ADAM2, CDR1, IGLV5-45, MYO15B, BTBD2, XAGE3, SPATC1L, TRERF1, SLC5A10, CAV3, HTN3, UBB, PRR9, VPS28, FAM219B, GCNT7, LOC93432, SCRG1, PMM1, TMEM268, PDCD7, CXCL12, TMEM219, C11orf65, TRAF3IP2-AS1,
BSN, SAMD1, TNN, RASGEF1B, FARS2, MC3R, ADD2, PSG3, ANKMY1, LOC729296, CYP19A1, BAALC-AS2, CAMKK1, GPR83, NDE1, SYNE3, TRPM8, GZMM, HDIP1, INTS14, INVS, HPS4, TCERG1L, PSG2

Gene list: SNU8
cell line derived from ovary (Cancer Cell Line Encyclopedia)
